Organism: Danio rerio
Source: Gene Ontology annotations
Aspect: biological process
Evidence codes: IDA direct assay

Genes annotated directly (2):
- nupr1b (nuclear protein 1b): acts upstream of or within, IDA PMID:20036747
- smpd2a (sphingomyelin phosphodiesterase 2a): acts upstream of or within, IDA PMID:25168245

GO term: cellular response to temperature stimulus
Any process that results in a change in state or activity of a cell (in terms of movement, secretion, enzyme production, gene expression, etc.) as a result of a temperature stimulus.
Identifier: GO:0071502
Synonyms: cellular response to thermal stimulus
Parent terms: is a response to temperature stimulus
